Factor: HOXB13 (homeobox B13)
Organism: Homo sapiens
Source: GTRD 20.06 (part 4 of 6)
Method: at least one ChIP-seq meta-cluster of the factor in the promoter, -1000 to +100 bp from the transcription start site

Bound genes, continued:
HOXC9, ZNF572, HOXB6, TIAM2, IDH3A, ENSG00000241673, ACTA2, ZNF473-AS1, ETFBKMT, LOC124900285, ENSG00000233880, TTC7B, RIGI, NPHP1, KMT5A, ENSG00000267199, AP001178.3, UBR3, RN7SL228P, ZNF230-DT, RNU6-7, CCDC82, ENSG00000234967, FYN, GCLC,
TMEM150A, PPFIA2, HAUS8, AC007823.1, G6PD, AC010834.3, ENSG00000279045, KHDRBS2, GRAMD1C, ENSG00000258101, COX6B1, CNPY3, REV1, RTEL1-TNFRSF6B, INTS13, ENSG00000266969, PPA1, RNA5SP36, LETM2, ATF7, FANK1, ENSG00000247903, LCE1E, ENSG00000231770, DUXA,
TLL2, ENSG00000226253, VMP1, LOC124902629, ANKRD36B, LOC100421347, USP45, CAPN8, FIGN, LRAT, RASIP1, STAMBPL1, SARDH, RGS6, PDS5A, TAGLN2, KAZN, MIR3173, LAMP5, AL133299.1, METTL1, BCL3, NUDT3, RAD23A, SERAC1,
THBS3, DPH6, FIBP, ALKBH7, AC010271.2, PRADC1, AL390835.1, DLGAP4-AS1, LOC101926956, MIR4512, ANXA7, WDR55, TRD-AS1, TACR1-AS1, PCED1B, BKGD, ENSG00000251427, EXOSC3, SMAD3, PSMD9, VPS11, TMBIM1, ZEB2-AS1, GMFB, LINC00682,
AL138916.1, XRRA1, TXNDC9, ENSG00000254554, ENSG00000219387, ELF2, RFX1, ENSG00000230105, SLCO3A1, MAP3K21, SNORA70, AC025442.1, RAD23B, BTG3, ARHGAP6, ZSCAN2, SNHG19, C20orf144, AC091180.3, TMEM132A, LINC02253, PRMT5-DT, MIR4705, ENSG00000264920, PPP1R9A,
BRIP1, EDNRA, DARS1, RAB11FIP2, ID2, TASOR2, ZNF439, ARGLU1, ZNF398, CCDC191, LINC02941, PYGO1, KLRC1, OR51H1, LIMS1-AS1, ACACA, AC009975.2, IL1R1, ITPR1-DT, LOC100133029, ENSG00000272896, ENSG00000188002, LINC02406, DLGAP1-AS6, SLC67A2,
RNU1-103P, STEEP1, HTRA4, BLTP3B, RPS20P23, ENSG00000227543, ENSG00000206120, TTLL5, MIR4529, ENSG00000256742, NIPAL2, FADS2, PLXDC2, AL080284.1, SPA17, PER1, NSMAF, ZNF322, SLC4A8, RAB23, MORC1, TFRC, SERPINB6, AC087439.1, KCTD3,
AC092941.1, RN7SL144P, RPH3AL, LOC124900563, EIF1, FBXO43, STRADA, MYH9, ENSG00000251495, ENSG00000264545, MIR5708, LINC00921, FGF1, ENSG00000259532, TTC39A-AS1, GGCX, ENSG00000242850, FKBP1A, MICAL3, AP001033.2, TNFRSF19, MIR887, RPL3P8, AC006960.2, HOXC-AS1,
KRTAP10-5, BTNL8, RPL11, GRAMD4, WEE2-AS1, ENSG00000253552, CTNNAL1, ENSG00000233979, BNIP3P25, KLF3, ENSG00000241464, BCL2L13, AC108058.1, UNC45A, SFXN1, WASHC2C, CAPG, COX17, CFAP126, SLC25A44, ENSG00000215409, GPX8, DMTN, ENSG00000259562, CSDE1,
C11orf68, ZNF664, PMS2, NAA15, TRIM60P2Y, AC079447.1, SNORA26, TMEM144, FASTK, CEACAM16-AS1, SSTR5, ENSG00000224490, AC104564.3, CCT6B, MOCS1, NBEAP4, SDK2, NDFIP1, DUSP28, AGA, KRT89P, ANKRD40, B3GNT4, DHTKD1, ENSG00000227288,
RANGRF, SUMO2P16, SNX14, SAP30BP, SLC22A24, TMED1, ARL17B, CCDC87, AC022537.1, MALAT1, CNIH4, BANP, MTBP, MTCYBP21, FAM120C, ENSG00000259053, SUCLG2-DT, TNNT2, RNA5SP492, BNIP3P2, LOC124900204, LNCTAM34A, HOXB13, ENSG00000235325, AP001025.1,
PIGC, POC1B-GALNT4, DTNBP1, AARS2, SPTBN4, ENSG00000198277, GREB1L-AS1, AP000240.1, TIMM8A, LOC100419318, OTX2, RIMOC1, CLCA4-AS1, ENSG00000258590, SIDT2, ERI1, TRBV7-1, VHRT, GPR65, TMEM120B, ENSG00000243368, PPP1R12B, SNORD38B, AC122136.1, ENSG00000229927,
CDV3, DEGS1, ENSG00000176857, TRAPPC10, AC024475.1, THOC7, SCN3B, ATG16L1, PKP1, AL121768.1, AASDHPPT, SEZ6L2, ENSG00000257921, ARHGAP42, USP38, NRDE2, SIPA1L1-AS1, ENSG00000280426, COMMD8, CDKN2AIP, FRG1HP, ENSG00000242154, SIPA1, SART3, ENSG00000238132,
LRCH3, TANGO2, ZNF17, AC022960.2, SNORD38C, LINC01582, FAM234B, AL136141.1, CSNK2A1, KRT8P39, ENSG00000255663, TYW1B, FGFR1, SLC35A2, HACL2, IMPDH1, GPAM, CDC123, TMX4, RRP1B, RPS19, LAMA1, MIR193BHG, SNRNP40, ENSG00000254010,
RPS15AP35, PDHX, SCAND1, ARID5B, SLC16A5, ABCC10, HPCA, ZFP30, WIF1, DIS3, NAV2, LOC101929270, ANXA1, EXOSC9, CCAR2, SPC25, LOC102723305, GRAMD4P8, MYLK, PHLPP2, EEPD1, ENSG00000272888, BZW2, SNHG17, ZC3H11A,
RMND5A, STK26, MRPL3, RNU5F-4P, KRR1, STAMBP, STIM2, ABCD4, TYK2, EIF1B, SMTN, ENSG00000250573, NEB, AP006295.1, EYA3, MID2, QNG1, AL133410.1, AJUBA, RAB5C, TMEM168, PDCD5, GTF2H4, MARCHF2, SNORA60,
ENSG00000240790, WDR82, MSANTD2, PIN1, ENSG00000280051, NACA4P, TUBD1, LINC02349, FOXA1, ANKRD13C, AC004771.4, EIF4ENIF1, ENSG00000167807, AL161757.2, AHR, MYO15B, AC093833.1, GRAMD1B, CNOT12, ENSG00000258565, HOXA1, CALML4, EPC1, RN7SKP1, ENSG00000265798,
SGK3, AC026191.1, SLC25A42, USP3, DEFB134, PTGES2, MIR450A2, ACAA1, JUNB, CCDC86, PLA2G4C, BTD, ZNF462, LRIG1, HTR3E, RAPGEF4-AS1, BRINP3, ENSG00000279747, FBXO32, DIMT1, CCDC47, PGLYRP2, ENSG00000246250, PBK, ZC3H3,
UBTD1, SEC61G, POLB, ZNF77, AGR2, AC007491.1, SMARCE1P1, LRRN3, PEX11B, ENSG00000257998, ENSG00000272752, EIF4EP4, MTCP1, LINC00471, ENSG00000245904, KIAA1191P1, ZNF700, POLR1C, PIK3CA-DT, ARL2BP, ITGAV, KRTAP3-3, FAM120AOS, ENSG00000260285, AC073263.2,
ANKRD66, RXRB, AC027644.3, USP44, NECTIN2P1, CCL2, IREB2, CHRM3, ENSG00000259477, MRPL28, AC015712.1, SOX14, FANCI, ENSG00000248926, RRBP1, NACC1, TMTC2, ENSG00000233868, COQ7, MIR5692C2, ZMYM6, AKAP10, PATJ, ENSG00000227141, KCNJ2-AS1,
MIR155HG, LPAR1, ENSG00000275634, MAGOH, GRIN2B, ZNF814, KRABD3, DNAJA1P1, RPSAP47, ZKSCAN1, PLEKHB1, DAB1, SH2B2, MTIF3, TRIM68, CAT, RN7SL181P, RNFT2, MRPS5, AC092296.4, ZPLD1, CETN3, RNU6-863P, SLC8A1, STIL,
HS3ST3B1, KHDC4, MPDU1-AS1, ZNF230, AC137590.2, ENSG00000259347, AGBL1-AS1, XRN1, INTS1, EIF1AY, IQCB1, AC002310.4, CYP4V2, PDGFRB, C9orf85, RMDN3, AP000424.2, FAM110B, STYK1, RHPN1, ENSG00000261303, MEP1B, LOC105369728, SUGT1P4-STRA6LP, AP005137.2,
LOC124902769, MROH8, DNAJB5-DT, PEX14, ARHGAP24, SNX8, ZNF202, RPS12P9, ACKR3, LOC107984574, RNU2-19P, PLK2, SLC33A1, LINC02444, C8orf76, ARMCX5, POLG-DT, SLCO1B3, JMY, RNA5SP18, FSTL4, AL135902.2, RNA5SP179, GNAZ, FASTKD4,
FABP5, FOXJ2, UBE2F-SCLY, BORCS5, LOC100506474, EIF3M, MED16, ENSG00000231741, SDHC, SH3BP2, NEDD1, MARVELD2, FBXO16, DLGAP1, APOOL, ATG4C, PBXIP1, SLC16A4, FBXO11, MARK1, AL035416.1, ENSG00000255073, AC022007.1, AL021707.4, DNAJB4,
E4F1, CYB5R5, ADPRHL1, MFN2, AC106791.2, ZBTB26, ENSG00000232554, ENSG00000234494, SUN1, RNU6-1093P, CAND1, COX10-DT, RPL31P23, PSMG1, USP2, ENSG00000215492, ENSG00000206145, GUSB, COL4A2-AS1, ENSG00000280151, NECAP1, TMEFF2, ZNF267, AC108134.2, RRM2P2,
LEF1-AS1, NDRG1, NIPBL, ZNF146, PHACTR3, XRCC6P2, SNORD70B, ELK2AP, RAB24, ENSG00000224128, INTS14, RNU6-1227P, NCSTN, THRB, EBNA1BP2, CHST9, SDC4, RSPH3, ELF1, ENSG00000267032, ENSG00000267280, ZNF460, ASTN2-AS1, ALDH3A2, ENSG00000229388,
KLF2, N4BP2L2, SLC29A3, ZNF484, ENSG00000243675, THBS1, FXYD6-AS1, GNG12-AS1, ATG9A, MTHFS, ZNF438, DACT3-AS1, CD27-AS1, RN7SL525P, KLHDC7A, MDM2, CEP162, SLC2A9-AS1, MYCBP, CD2BP2, DMRT2, ENSG00000257953, RNU6-487P, FAM149B1, SF3A3,
THOC3, MPHOSPH8, NPY1R, FKBPL, PRKAR1B, ENSG00000224906, ENSG00000263846, LOC100420531, AC026765.2, B3GALNT1, LOC124904380, C7orf57, FBXL18, KRTAP9-2, NPHP3-ACAD11, ENSG00000184012, LINC01978, ZFAND3, PARP3, ENSG00000224043, NR4A2, AL137060.3, MIR449C, SPATS2, ENSG00000214144,
NRSN1, ENSG00000233891, RABGEF1P2, MED18, ENSG00000233825, WNT2B, LINC02387, TUBG1P, GABRA4, GET4, WDR77, PTGR1, MITF, ATIC, FRS2, RBM15, LOC100289470, SNX32, NBN, ERGIC1, RPL18A, PSME4, SFT2D1, MXD1, GRAP2,
TMA16, KMT2D, SLC25A14, DCTN1, SLC22A11, RASSF7, SLC37A3, KLHDC9, ENSG00000216331, NTNG1, ENSG00000236352, EHBP1L1, SPRTN, KCNK2, PDHA1P1, HEMK1, GABRA1, LINC03017, ZMIZ1, ENSG00000249069, MIR4661, SLC30A10, ENSG00000253820, ZNF223, HECW2-AS1,
THOC1, RNA5SP236, ENSG00000234509, ZNF565, SNRPA1-DT, DMAC2, ZNF774, BX284656.2, RNU6-808P, CST3, MTPN, ENSG00000226747, HSPA4L, STX18, ENSG00000213204, CLEC2A, AC006947.1, PANK3, EIF2AK1, ENSG00000279752, THAP10, TBC1D8B, ENSG00000280778, DLX1, BRMS1L,
ARPC2, LUM, ENSG00000255147, TFAM, KCTD15, ENSG00000224334, MYRFL, MED28, ADRA1D, LIX1L-AS1, PTPN2, ZDHHC1, PITPNM2, ENSG00000256861, SORBS3, AC008581.1, ENSG00000279340, MIOS, ENSG00000264148, TMEM100, TFPI, E2F1, ID2-AS1, SLC25A21-AS1, FAM133A,
TRAJ30, ATXN7L1, LMO7, ZNF182, ENSG00000271701, RPL27A, ZNF256, LOC124900246, MT-TF, KBTBD4, AC015726.1, NEIL1, RNF43, AP001486.2, LINC02115, LOC124900503, CIMAP3, MT3, LRRC49, TWSG1, HERPUD1, SLC39A7, TAF1, ENSG00000234663, COBLL1,
RSRC1, RPL21P106, RIMBP2, AC092720.1, STX5-DT, AP005131.4, HOXA7, DHX32, TRIM35, CCDC137, SLFN12L, AL162311.3, ENSG00000218902, ERP29, LRRC27, RNA5SP359, ENSG00000162840, IGHV3-62, RNF141, LOC107986277, PDE6D, PHYHIPL, PEX10, ZNF10, ENSG00000258179,
SAP30, ENSG00000279221, BNIP3L, RNF113A, ZNF445, IFITM1, FALEC, MIR4256, FO393415.3, ASNSD1, SQLE, ZNF830, ENSG00000231942, ATF1, SLC45A4, EZH1, ENSG00000214106, GFI1B, LDLR, DNAJC21, EIF3B, AC092279.1, EHMT2, IKBKB, TRIM3,
ENSG00000225728, LOC101927413, MIR3190, RAC1, PLXNB3, GTPBP4, MIR2113HG, OSGIN1, ENSG00000278382, CNPY4, GLI1, LOC100289479, TRIM59, MAP2K2, AC090679.2, LOC100421870, RNA5SP293, SDHAP1, PLBD1, PTPN4, RBL1, ENSG00000277542, ENSG00000278993, VAPA, SMC5,
C11orf71, ACTMAP, AKAP13, PHF1, ENSG00000272617, YIPF4, AL031432.3, PPP2R5A, DAB2, STK3, AC025766.1, BMS1, STRN3, RPL5P14, ENSG00000228082, PIWIL2, CPB2-AS1, ENSG00000196605, ENSG00000244619, FAM222B, EMC3, CLCF1, DYNLL2, C3orf38, LOLI1,
CPE, YBX3, PRORSD1P, HMGB1P17, LARP7, FCHO1, RFX4, ZFYVE16, ENSG00000230216, SNORD71, ENSG00000116652, PPP1R3A, ENSG00000273701, DHCR7, AC021237.1, KANSL1, MIR6832, EMSY-DT, LOC124900885, DIPK1A, AC103952.1, TMEM40, RN7SL15P, ZNF251, ENSG00000226972,
AC023310.4, AMDHD2, TP53BP1, UQCC3, AL122023.1, CAPNS2, EFNA5, RNU6-697P, DNAJC9-AS1, THAP1, CDC37L1, RNA5SP21, PCDH19, RRAGA, ENSG00000261278, TSPEAR-AS1, ODR4, DDX18, NUP54, ENSG00000223797, ROCK1P1, AL356133.2, FBXO42, RN7SKP12, NAALADL2,
RTL8B, NADSYN1, DGCR10, IKZF2, PROSER3, PPWD1, FNDC3A, MCM4, RPL26P9, PSMC1P1, PRKACB, RN7SKP194, BATF, RN7SKP295, ENSG00000253105, C4orf54, NUP210L, NPEPPSP1, ABHD15, ANKRD44, B3GNT5, LPL, ENSG00000268173, KLF5, TMEM53,
CENPL, H2BC5, STRN, CCT2, ENSG00000255966, ANXA5, VPS37B, MZF1, ENSG00000242797, ZNF91, JKAMP, ENSG00000273299, PROZ, STT3A-AS1, LRP3, ENSG00000259665, SPACA9, SFR1, PLEC, APIP, PXMP4, ENSG00000231102, CLTC, GATAD2A, TMPRSS7,
AC079305.3, ENSG00000227110, THUMPD3, CGGBP1, ENSG00000267321, GALNT3, MIR3978, LRFN4, LINC02517, FBXO36, CDC73, GLYCTK, ENSG00000279068, UBQLN1-AS1, MAGIX, A2M-AS1, QDPR, ENSG00000196933, SGTA, ENSG00000248517, BICD2, ENSG00000179038, DNAJC10, PTPN20, PHF5A,
PLXNC1, WDFY1, HCG25, FHIT, MARK2, ERVK3-1, SEL1L3, UROS, FAM86B1, EPB41L3, SERPINB5, ZNF770, BLTP3B-DT, ENSG00000268858, DSCAM, AC135371.1, DUS4L, ZFC3H1, STK4, PDP1, STMN1, GPATCH2L, ARHGAP4, TZMP1, TFPT,
SCML1, MED10, UBE2F, FAM3C, ACSL1, TP53INP1, AL360091.3, ATP1B3, CTNND1, ISLR2, MAPDA, SNORD2, LINC01068, LAMB2, NAA10, KCNJ1, CEP89, DNAH14, COA7, HAR1B, LDHC, GET1, ATP6AP2, ENSG00000240050, ENSG00000174840,
DCAF12, ENSG00000259720, HINT1, OR8I2, WWTR1, AC020891.1, CHMP4C, ZNF594, PISD, MRPS30, AL359397.1, VCL, METTL14, TNFRSF10A, HEXA-AS1, SDHAF3, RAD9A, LNCMB2, SNRPEP8, PBLD, AR, AL731577.1, ENSG00000275646, MEP1A, DALRD3,
ZNF529, ATF2, STON2, MAFF, GUCY2D, MTCH1, NUP37, SLC17A2, AL591167.1, ZFHX3, MIR30B, EEF1A1P36, UCKL1, PRDM10, UBE2D4, CYB5R4, ENSG00000256943, ZNF513, ENSG00000241592, HOXA13, OR51C4P, MIR4776-2, VHL, CDH22, SPMIP4,
GAPDHP62, RHBDD3, TRIM59-IFT80, CYP2C8, AC078960.1, RADIL, PPARD, LOC100128939, SNORD15B, ZNF705A, ENSG00000280571, ENSG00000277013, SLC25A39, FFAR2, AC100872.2, ZBTB3, CDKN2B, SLC35A4, CYP2E1, KIF20B, SEC23IP, HSPG2, ENSG00000238123, ENSG00000236691, LOC124905170,
LYAR, UBE2Z, CNGA1, ZBTB37, LINC02980, URI1, GEMIN2, MOV10L1, KLHL24, RAB37, KRCC1, GPR148, AGGF1P4, PARP10, GOSR1, ENSG00000233255, ANKS1A, AC015802.4, ZNF585A, SRI, MICU1, RNU6-1136P, AC135895.1, C1orf185, SNAPIN,
SAMHD1, GLUL, SSC5D, DLEU2, KRT36, CRTC2, ENSG00000273155, ENSG00000237227, ENSG00000234680, RNA5SP228, LOC124904546, CENPV, PDCL3, EME1, DNAJB3, CA8, UBC, ENSG00000256514, ASCL4, ENSG00000251685, FNBP4, DNAH12, SNORD12B, PORCN, TICRR,
TRGV7, CMPK2, LRFN3, LOC105372430, AC091987.1, PRKCSH, SLC39A9, AC093857.1, ENTPD3-AS1, PRSS59P, LOC124900241, AC079414.3, APELA, AL137802.2, TTLL12, DICER1-AS1, FAM111B, AC006116.9, ARHGAP12, WRAP53, RNU6-1273P, ASB16-AS1, NRXN3, LINC01495, KRT12,
ATF4, SPX, LAPTM4B, PDAP1, TRAPPC8, IFT27, PAIP1, TAF8, DERA, ADCK5, CCDC15, ASPH, TAFA4, KRTAP5-4, TRAV2, ENC1, PLA2G4A, AC005342.1, SPRYD7, TANC1, ADAMTSL1, AC114812.2, AP001063.1, ZNF721, PDSS1,
JMJD1C-AS1, RHOH, PCSK9, TRBV6-7, ARRDC2, POLR2H, PPIA, GJB1, ENSG00000253395, LINC01612, LOC124902453, TOMM5, DDX43P2, ZNHIT1, SPTBN1, AC245052.1, FAM86EP, LINC01503, SLC18B1, ENSG00000236107, AC012038.1, ENSG00000271526, PAXIP1, MAGED2, AC078852.2,
ENSG00000230457, STK11IP, GLB1L, CENPI, PROSER2, RETSAT, C9orf72, NOC3L, DRC10, RNU6-484P, ELP2, ARPC5L, ENSG00000230530, APH1A, FAHD1, ENSG00000280394, TMEM43, TCOF1, DGCR5, HSD17B4, LMNTD2, SOX6, TSG101, ARMC8, ZFP69,
DAAM1, AVPR1B-DT, ATP2A2, TAMALIN, RPS17P1, MNT, EMC2, ALDH3B2, LRRCC1, DENND2A, NDUFB1, IL17RB, AC125603.3, MIR3974, ALG13, AC006504.7, SYVN1, GIMAP2, SNRPE, KCTD10, ENSG00000278526, TMEM72-AS1, AL008635.1, NEURL3, NAP1L1,
EHF, PDXDC1, LOC124904154, LINC02944, MTND2P31, AC068295.1, AC068389.1, ATF7IP2, PMF1, KCNJ16, TRMU, ENSG00000268061, LINC02002, ITSN1, DDX3X, MSH3, CRYGN, ANKRD34A, MTX3, ENSG00000213297, DNAJC25-GNG10, Z97653.1, PTPRG, MIR5707, ESRP2,
ENSG00000260729, SLC44A1, GGT1, AQR, ASAP3, LAMA3, RNU6-155P, RPL23AP14, NR2F2-AS1, SERINC1, FAM171B, AC016885.1, AC002069.2, BCORL1, AK2, ARFRP1, DLG1, ENSG00000232098, WNT2, RPL21P67, ENSG00000229119, ZFX, HOXA6, RNU6-1022P, OTUD6B-AS1,
ZSCAN22, RAB3GAP1, RPF2, ENSG00000270269, CLEC2D, TRAPPC3, ENSG00000248503, ZNF747, UVSSA, ENSG00000258168, AC006435.1, ENSG00000267452, RPS15AP26, ENSG00000272146, ETF1, SDHAP2, ZNF132, ENSG00000228801, ZNF687-AS1, ENSG00000236200, ACOT9, KRTAP3-1, SLC24A4, MCPH1-DT, TNFRSF10B-AS1,
EMG1-1, TTK, INSL6, USP27X, SLCO5A1, SMYD4, CCDC106, AC012313.7, ENSG00000225255, AC145124.1, ADD3-AS1, RN7SKP195, ENSG00000267696, ENSG00000246263, CIITA, MVK, SNORD30, RPL27, DHX16, ENSG00000271849, ENSG00000270673, LYST, CYTH2, CREB5, HBEGF,
ANXA4, ENSG00000279378, DNAJB11, AC091891.1, DDIAS, SELENOM, LINC00184, ENSG00000238110, ZNF252P, AC055758.1, SLC38A1, RBBP7, DDX46, G3BP1, GSX2, ENSG00000253821, SAMD8, AC003991.1, ENSG00000232046, COX7B, TAPBPL, AC026320.1, FREM1, WDR83OS, RPUSD3,
ENSG00000231188, SLC66A3, BFSP1, ACAD8, IBTK, CZIB, KDM4B, AL139383.1, GUF1, RN7SL309P, ARHGAP26, LOC100129367, TAB3, PMVK, CDCA7L, ENSG00000242737, SLC9A9, MYO1B, GOLPH3, RNU12, FAM53B, SCLY, MSH5-SAPCD1, ENSG00000224727, ENSG00000282870,
ANAPC10, SMAGP, FAM107A, WNT5B, PATL1, ENSG00000279040, ENSG00000243295, MIR4470, PTPN13, MGA, SMAD5, GTF2H3, SLC25A5-AS1, VXN, ENSG00000260608, NFXL1, MIR6768, UBE2J1, ENSG00000237945, LOC388248, DPP3, CDC20-DT, MDS2, RPL34P24, LNCMB1,
ENSG00000278865, TLE1, SRSF8, H4C13, HIP1, ENSG00000225760, PTER, HOMER2, ENSG00000242828, ENSG00000237719, SRSF2, ARL14EPP1, ENSG00000278040, ZNF281, JTB-DT, CCDC28A, PITPNM1, CTSH, HOXA10, AC112220.2, LNCATV, ENSG00000262801, TMC1, ENSG00000223562, SOD2,
AL021578.1, ZCRB1, ENSG00000186676, GTF3C3, AC016822.1, PARM1, ZNF37BP, CFAP251, ENSG00000249262, ENSG00000244513, RNA5SP507, ETV6, MTATP6P18, TFF1, TMED2, GSTO2, ANKFY1, AC010761.2, CCNG2, PGM2L1, DRAM2, ANAPC5, KIF18A, STX19, IDO1,
MRPS30-DT, RPL21P116, ENSG00000271099, UQCC4, ANKRD12, ALKBH1, HES1, MGST1, ENSG00000237158, ENSG00000177337, RN7SL494P, SF3B2, ENSG00000223813, ARHGEF7, C7orf25, BTG1, UXT, MAIP1, RAB17-DT, PANK1, LOC124902096, MAP3K13, AC104445.1, NMD3, RPL34,
ENSG00000151327, BTAF1, NVL, RNA5SP223, ENSG00000232958, PROS1, RPL17P23, HSPA13, ENSG00000266479, IPPK, SLU7, PLCB2, ENSG00000228624, RO60, KPTN, GLRX3, ENSG00000268870, RUNDC1, PABIR3, ING1, TMEM67, ZNF501, ZNF580, INVS, PEX19,
SYNJ2BP-COX16, ZCCHC14, VPS37A, UNC80, ZNF7, MPPE1, ENSG00000283000, MAP3K7, MT-CO3, YWHAQ, SMS, NUS1, EPS15, AC022087.1, PNLIPRP2, AC004839.2, AL080276.2, SNHG3, PHKG1, MIEF1, ZMIZ1-AS1, ENPP5, FUBP1, AC135048.2, MPV17L2,
UPF3B, SPATA20, GPR176-DT, FLNC-AS1, ENSG00000254271, RBM34, DUSP4, ZNF354A, MED19, MIR4501, MAB21L3, B4GALNT1, OSBPL8, B4GAT1, MIR4757, CARD14, NCKAP5, LOC124903423, LCEP4, ZNF649-AS1, ZBTB20, CCDC77, CEMIP, SUPT4H1, TXLNB,
MVP, THOP1, FAM222A-AS1, ASIC1, ENSG00000226352, ZNF674, COX8A, ENSG00000259228, APMAP, HSD17B11, ODF2L, TLN2, PPP1R21, AC005999.1, ENSG00000228798, AL137798.1, ATP5F1B, ZNF155, ENSG00000254456, NSUN4, ENSG00000235967, INO80B-WBP1, RGS12, CCNC, BRD3,
RNY1P10, COL23A1, ENSG00000182912, RNU6-406P, TOR1AIP1, AC130324.3, SYCP3, NDUFV1-DT, RNU6-283P, ENSG00000279056, ENSG00000249686, ENSG00000230425, HLA-Z, EVPL, ZDHHC2, MTND5P25, SWT1, AC073464.1, RNA5SP98, LOC124904721, AC036101.1, ENSG00000273154, CYTIP, ZNF85, SOCS2,
HSPA5-DT, SMARCA5, NHLRC2, ENSG00000181355, ACSS2, THAP5, TMPRSS11F, CDK16, ENSG00000197670, MAFTRR, ZMYM5, ADD2, RPL21P4, MT-ND2, COG2, LRP6, ZNF419, HMGB3P29, FZD3, CENPS, GPR176, S100A10, ZNF773, NARS1, ARHGEF1,
ZIK1, RNLS, ZBTB38, CLNK, PNPO, FUNDC1, CCDC90B, PANO1, ENSG00000279901, HOXB8, NKX3-2, FBXW5, PREP, CD46, MST1L, UBAC2, ALDH8A1, ZNF627, LINC02658, PARP1P1, DHODH, STOX2, ODAD1, BCL11B, SSR1,
PRPF18, CFAP184, LINC00871, RPL9, MT-TA, FAM204A, PRUNE2, RPS9, CHROMR, ETS1, CDK6, SLC9A4, ENSG00000276928, ENSG00000257125, ENSG00000282774, MMACHC, ENSG00000240524, MON2, NUP205, RACGAP1, STXBP5L, ENSG00000273596, OBI1, AIFM1, CHMP2A,
MIR5685, MYORG, AL392089.1, LOXL2, ENSG00000279346, AC010319.3, ATP5PD, TRIM62, PDZRN3, LINC01547, RN7SKP283, DCAF13, BEX2, TMEM69, NAP1L4, SNORA1, NARS2, MED27, PRR13, PHF20L1, TBL1XR1, CCDC159, GPATCH3, AC092422.1, LOC107985122,
VPS72, YWHAZ, ENSG00000271511, ENSG00000236514, FLOT1, IP6K2, SMG1P7, SRRT, RNU6-928P, CDC37L1-DT, ENSG00000255085, RNU5F-1, MIR4513, LINC03235, PDPN, TSC22D2, NID2, LOC101927661, ENSG00000226790, DNAJC18, PFKFB3-AS1, EDEM3, RN7SL754P, KCTD8, PLIN3,
WWC3, HADHA, ENSG00000259354, CASP8AP2, BMX, RNA5SP29, LPA, UBE2I, LOC124902439, ALG1L1P, GEM, ENSG00000267179, NCKAP1L, ITFG1, TMEM225B, RN7SL684P, TMED4, TMEM160, TJP2, RIDA, KCND2, H3C7, KIF6, ENSG00000267097, NUDT16L2P,
NRBP1, ENSG00000272741, AC110760.1, RPA3, ABCB4, NCLN, ENSG00000258017, ENSG00000241456, MORC4, LOC101928008, ACACB, MLST8, SPOP, TYMS, ANKRD13D, ENSG00000263748, ITPRIPL2, PRPF4, MTHFSD, DENND11, RNF7, LMAN2L, ZNF610, ENSG00000140650, AAMDC,
SUSD1, AL357833.1, ARRDC3, RBAK, PAIP2, MIRLET7I, NCOA7-AS1, RMST, AL031670.1, NUP107, ANO3, BRCA1, TC2N, ENSG00000280232, CPA2, SPAG16, PRKDC, ENSG00000224322, FLT3, FSCN1, AC111198.1, RNA5SP437, HAUS6, FOXP2, ANAPC2,
AC078929.1, MAPKBP1, MIR5583-2, ADH6, NME1-NME2, GPR35, CEBPZ, UTP6, AC068675.1, ENSG00000270336, LYZL2, CHDH, PRKG1, SOS2, ASRGL1, LOC124900382, LINC02118, FAM13C, ARID2, PPP1R3F, MSL2, METTL16, ENSG00000248161, ENSG00000213875, ADGRG7,
AL118558.3, GTF2IRD1P1, SOSTDC1, ENSG00000228293, LINC02984, STK36, LINC00877, NDN, AC009656.1, ERLIN1, SPIN1, ENSG00000223458, LINC01116, ZFAT, LOC124900537, AC055811.1, MYRIP, GNG7, MIR1343, AC010280.1, KIAA0753, USP43, HSF2, RN7SL518P, RNU6-535P,
ZNF277, LYRM2, PRELID3BP5, ENSG00000255517, AL356488.2, ANKRD28, DNAJC25, ENSG00000258901, LOC105373757, HMGN1P16, ENSG00000257848, MIR5689HG, MIR933, LUC7L2, ZNF23, CRB3P1, COPS8, ENSG00000274755, CCNT1, MIR6841, LINC02833, DPP10, AC104187.1, RANBP3, AL132857.1,
TBC1D17, AL161909.2, RIOK2, PLAG1, ENSG00000271275, DERL3, ENSG00000223791, PCDHB8, PPP1R3D, HCCS-DT, TENM3, ALDH3B1, SMARCE1, SPRED1, RBMY2KP, MICU3, ENSG00000253582, CREBBP, ENSG00000249515, MIRLET7A1, AL080251.1, COPB1, ARHGAP19, SBNO1, SEC1P,
RNY3, CD2, ZNF714, FAM13B, ECHDC2, CLDN8, ENSG00000227181, PIK3R4, ENSG00000229287, FSIP2, LOXL1-AS1, MIR4999, RPL21P40, ENSG00000272195, JPX, LOC105371240, HM13, MIR1269A, NPHP4, AP001172.2, TRMT11, NCAPG2, TP53BP2, ENSG00000254481, DDI2,
CRTC3-AS1, TNXB, ENSG00000258392, ITGA1, RNU6-1250P, XAGE5, RN7SKP226, SH2D5, ZHX1, AC025162.2, SIX5, PTPRO, CLDND1, MIR567, AC007620.2, ENSG00000224806, ECHDC1, RPN1, ENSG00000186448, CHMP4A, ENSG00000279472, GNPTAB, ZZEF1, ENSG00000279434, CPXCR1,
RANBP3L, UBE2L3, SLEAR, STK33, RPL17P6, AC079352.1, MAPK10, AL392086.1, RNU6-1013P, ENSG00000222895, MRPS12, RRAGD, BRIX1, EPN2, MGAT4B, GMPPA, ENSG00000279530, CHRM1-AS1, TTC7B-AS2, AC008764.6, AC087752.3, LOX, TMEM138, TRIP10, MYL12B,
ANKRD13A, SLC10A3, IFI44L, ASTE1, PIK3C2A, HMGB1P5, PRDM15, MIS12, MLLT1, ENSG00000256237, TPD52L2, IQANK1, TOM1L2, MRGBP, LDHB, TWF1, ENSG00000278965, IER5, ENSG00000259699, BCAP31, CDRT4, THOC2, MPP1, RYK, RCOR1,
ENSG00000233327, SACK1D, FURIN, ERCC8, ENSG00000182257, MGLL, ENSG00000245694, TRIM60P3Y, ENSG00000206828, PARP12, SUGT1, TRUB2, CASC11, KCND3-IT1, PPP6R3, WHAMM, TAPT1, LINC01074, PKIB, AC010997.5, SRP14, ENSG00000228437, FAM81A, IPO4, MAN2A1,
TRAV29DV5, ENSG00000261553, AC092839.2, SYT14, TUFT1, USP36, ENSG00000267002, LGR6, FOXN2, TOLLIP, SNORD27, ENSG00000273179, RFX2, SLC22A5, SNORD101, AC007496.2, TNFRSF10B, BICRA, OR1D2, MYL6, CTSL, LOC100129734, COG5, WSB2, EBLN3P,
FDPSP1, HLA-F, LINC00616, DAGLB, LOC124905013, RAB32, MED12, MTAP, PCDH9, AL133304.1, POLA2, ZNF737, ENSG00000225813, LINC01128, XRCC3, GIPC2, SASS6, DTD1, H2BC16P, KDM2B, TOPBP1, OSTF1, DKK2, RFT1, AC092941.2,
OGN, ZBP1, CC2D2B, ITPR2, BCYRN1, ENSG00000278952, AL445649.1, AC103724.3, SMIM30, PCSK1, BNIP3P19, LAMB4, EP400P1, MRPL21, OSBPL10, RAB11A, NME5, MICOS13, ARHGEF26, DBR1, ZNF761, SLC35A5, ENSG00000228215, CFAP300, SLMAP,
MT-RNR2, ATXN7L3B, GABPB1, FOXD2-AS1, ASTN2, ENSG00000244461, KLF4, ESRRA, ENSG00000265818, TBC1D25, ARAF, NKX3-1, PFDN4, PEPD, POLD4, PTGER4, ZHX1-C8orf76, GDF11, ENSG00000280277, CCP110, LRRC36, LINC01853, ENSG00000224786, SETD9, HORMAD1,
ADGRF4, EIF5A2, RBMY2JP, SNORA16A, RPS26, SLC25A35, MTND2P2, FZD4-DT, MIR4638, RNU6-899P, EID2, ZDHHC6, ZNF250, PPIAP83, SI, ENSG00000258893, LOC105370532, IGLV9-49, ENSG00000242292, CLINT1, ZNF365, PIK3C3, SSR4P1, LOC105372725, ZNFX1,
HIPK3, LOC100288637, SEMA4F, GRIN3A, OPTN, VPS13D, WNK4, OTUB2, ENSG00000253695, TRAM1, SRD5A3, GPAA1, ENSG00000256028, ENSG00000257643, AL139099.1, MTRF1L, ZFAND5, SLC35F5, ATP6V1A, TTYH2, EPG5, SLITRK6, SERTAD3, COPB2-DT, AC074044.1,
LOC101060067, AGFG2, MTDH, RNU6-525P, SRSF9, RBBP8-AS1, ENSG00000283143, ZNF586, C5, AXIN2, AASDH, LATS1, HENMT1, SNHG11, ENSG00000273586, RNU6-886P, CLCA1, ENSG00000231516, ENSG00000271666, SNIP1, TNFRSF10A-DT, SPRING1, C2orf42, RNU6-1167P, CXCR5,
PXDNL, MRPS16, RTEL1, LYVE1, MFSD11, USP32, ENSG00000216519, RPUSD2, BANF1, NCK2, AC022146.2, NFIX, AL031280.1, PRCD, FHAD1-AS1, ZNF599, LINC02965, SLC37A2, NSUN7, ENSG00000245330, IARS1, AC008269.1, ENSG00000249116, CNTNAP3, UPRT,
AC007029.1, RN7SL510P, SSTR5-AS1, MIR3612, RNU4-2, ABCC13, ALG1, CDK2AP2, VILL, E2F7, PGD, CFAP206, ZNF793, UQCR10, RPL41, BPGM, AUH, SOCS4, AC104984.1, CDIPTOSP, CLK3, RPIA, MARCHF10-AS1, MRPL1, ENSG00000268163,
RRAGC-DT, DNAJC5B, TMPO-AS1, TTL, CPNE3, RPS6KC1, PDCD6IP, ENSG00000278678, ZNF410, GDI2P2, MEMO1, BNIP2, U2AF2, MARCHF1, ZNF658, C6orf89, TRIM13, ENSG00000250771, LINC02823, ADAP1, COPS5, CDK12, FAM9B, RADX, DENND5B-AS1
